Inh L1-2 VIP SCML4 - Brain
Homo sapiens, Enrichr library HuBMAP ASCTplusB augmented 2022

Set type: marker genes of a cell type
Resource: https://hubmapconsortium.github.io/ccf-asct-reporter/

Genes (103):
KCNK10, DSCAML1, UNC79, PEX5L, SORCS1, LRRC7, HAPLN2, TMEM132C, CTNNA2, ALPK1, CPQ, GABRB3, SH3GL3, NCAM1, PALMD, DPP10, CDH20, DIPK1C, GRIA2, ATP8A1, SORCS3, KIF5C, KIF1A, PTPRZ1, B3GALT2,
SCG3, AMER2, CNTNAP4, FAM13C, CALHM5, GALNT8, NCAN, STMN4, RAB3C, ADGRB3, DLG2, CACNA1E, PLP1, SLAIN1, ASTN1, KEL, CTNNA3, SYTL4, ATCAY, CADM2, ATP13A4, TMEM229A, PHYHIPL, AKAP6, PDZRN4,
ADCY5, SHISA7, B3GAT1, DDX60L, KCNH8, ABCC8, PSD2, GRID1, LOC100506497, PLEKHH1, PLCL1, CHL1, SYNE3, NFASC, APOL6, SLFN5, LSAMP, LRRTM1, CFLAR, CTNND2, NOL4, ELAVL3, CNTN2, CD200, LRRTM3,
NRXN1, PLPPR1, OTUD7A, ASXL3, PHACTR3, PAK5, ABI3BP, SLITRK1, LRP2, ADARB2, SLC6A1, PTPRD, SRCIN1, RIC3, SEZ6L, KLHL32, GNAO1, IGSF11, ERBB4, HS3ST5, NKAIN2, GRM3, DDX25, ACTN2, FUT9,
CSRNP3, ZNF536, ST18
